Compound: PD083425
Species: Homo sapiens
Database: Probes & Drugs

Targets (5):
- CDK1 (cyclin dependent kinase 1): biochemical pActivity 5.24
- EGFR (epidermal growth factor receptor): biochemical pActivity 7.52; cellular pActivity 5.82
- PDGFRB (platelet derived growth factor receptor beta): cellular pActivity 5.0
- PRKCA (protein kinase C alpha): biochemical pActivity 4.72
- PDGFRA (platelet derived growth factor receptor alpha): cellular pActivity 5.0
